Set: regulation of cardiac muscle hypertrophy
Species: Homo sapiens
Database: Harmonizome dataset GO Biological Process Annotations 2015
Description: Any process that modulates the rate, frequency or extent of the enlargement or overgrowth of all or part of the heart due to an increase in size (not length) of individual cardiac muscle fibers, without cell division. (Gene Ontology, GO_0010611)
Link: http://amigo.geneontology.org/amigo/term/GO:0010611
Set type: biological process

Genes (27):
COL14A1, ADK, CAMK2D, GLRX3, P2RX4, AKAP6, PDE5A, IL6ST, IGF1, GSK3B, PPP3CA, MLIP, PI16, ADRB1, TRPC3, AKAP13, RGS2, EDN1, GSK3A, AGT, LMCD1, ATP2B4, MTPN, PRKCA, SLC9A1,
CAV3, BMP10
